# MFM-223

Organism: Homo sapiens
Source: Harmonizome dataset Klijn et al., Nat. Biotechnol., 2015 Cell Line Gene Expression Profiles
Set type: cell line
Association: gene-cell line associations by differential expression of gene across cell lines
Measurement: gene expression by RNA-seq

Human breast carcinoma; established from the pleural effusion of a post-menopausal breast cancer patient without any prior treatment (tumor: widespread ductal mammary carcinoma T4 N2 M1 with histological grade III); cells were described to express androgen, estrogen and progesterone receptors. (BRENDA Tissue and Enzyme Source Ontology, BTO_0001961)

High expression (1496):
LSM4 GFM1 MRPS11 B9D1 RPS6KB2 TMEM65 CAMK2G AP3M1 LEO1 DHRS7B FUNDC1 COMTD1 POLE2 MAP2K3 MLF1 PCOTH QRSL1 SEC24C RTN4IP1 SMIM7 MTA3 CHCHD1 HAUS8 FBXO4 OCEL1
TYW2 ADK AKAP10 RTKN2 DDX49 PEX3 TMEM11 TATDN1 FAM86C2P MRPL34 COPE MVB12A C1QTNF9B FKBP8 CCDC124 BABAM1 EPN2 LMCD1 UBE2D1 KXD1 NR2C2AP UBE2E2 GEMIN8 DNAJC21 LSM3
SAMD8 ULK2 DET1 PIERCE2 MED26 PLPBP NOL10 RTRAF CD24 FBXW9 USE1 CRYBG1 CSTF2T MPV17L2 CETN3 ARPIN-AP3S2 DDHD2 GPD1L MRPL46 CHCHD4 DLG5-AS1 GHITM SLC35E1 AP3S2 DTWD2
SQLE RAB18 PGGT1B ATG10 RNF139 AIG1 DLG5 YIPF6 GNPNAT1 UBA1 MAGED2 VTA1 CGRRF1 ANXA11 MSH2 NANS NPRL3 CALM2 EIF1AX GET3 TMEM45A ICE2 AIP ALDH3B2 TMEM134
ZNF14 DNAAF4 SGO1 MIPEP HSD17B4 LINC00663 PDCD6IP SLC66A3 ALG1L1P SMKR1 VCL VDAC2 WASHC5 MRPS30 VCF2 LOC100506674 FGD5 NSMCE2 NUBPL KLHL26 CDK2AP2 RAB5A THUMPD3 HDDC3 HSD17B10
ZNF596 LRR1 LSM1 BAG4 RNASEH2A CDK1 SRPRB NR2F6 UBA52 PP2D1 TMEM232 RAD23A USP27X-DT PIGF PDCD10 RPS24 GPKOW POLR3A ZSWIM8-AS1 CMTM8 LINC00467 LINC02693 ANO7 AGL PRXL2A
NDUFV1 GMFB PIK3R2 PIGH GIN1 STK4-DT NBDY PGLS TCEANC PSMA3 DDA1 CDK16 JPT2 RIMOC1 USP9X ACTR10 ZNF689 MED14 SERPINI1 PRDX2 SNRPD1 DYNC1LI1 ANKRD34A BBOF1 ERLIN2
RFXANK FEM1C NAV3 BRIX1 IQSEC2 PLPP5 PPIF IFT38 C19orf53 RAB8A CDKN3 ZWILCH COMMD10 MAPK9 ZSWIM8 COPZ1 POFUT4 SENP8 CCT5 CORO1B ARB2A METTL6 SLAIN2 ANK3 CCDC6
SLC9D1 SLC35D4 DNAJC1 CTPS2 WDR83 SPG21 EIF4EBP1 NSMCE1 CNOT10 FANCI CCDC22 LONP2 PRORP NDUFC1 GEMIN2 MAPK6 NDUFB9 SMIM19 EIF2S1 ODF2L COMMD3 WDR70 CASC2 ETFBKMT DPCD
RAD1 EMP2 OXSM RN7SL1 MAGIX MNAT1 OVGP1 DYRK4 PIGP HACL1 RAB11FIP1 ATXN1 LOC100507291 TRMT10A DNAAF8 TAMM41 RBSN WASHC3 NIT2 PSMC6 ZNF175 WDR83OS USP38 TRAPPC2 LOC100507557
ASH2L NHP2 PRC1-AS1 RP2 INTS14 PCID2 IQGAP1 TNKS2-DT SPICE1 RAB9A BNIP2 AMD1 UXT FAM20B GMPS CBY3 TIMM17B TSR2 LYSMD3 S100A14 GOLGA7 TRMT5 POLR2H GYG1 CMBL
SPECC1 ACP1 LOC100131132 GTPBP3 COQ7 EXOC5 RNF170 FAM177A1 PRICKLE3 TMED2 IAH1 ZNF433 SEC13 JAGN1 ATP6V1E2 RAD18 TMEM18 BCDIN3D-AS1 COMMD3-BMI1 TMEM128 EPB41L4A NGRN NUDT8 NATD1 TCEA3
SHROOM2 TIMM9 CA5B EIF2S3 TDRKH PJA2 HNRNPF INE2 ALKBH2 NSD3 KDM6A NTHL1 CNOT6 FANCD2 GTF2A2 ASMTL DYNC2LI1 ZNF32 ALDH3A2 IFT43 FANCD2OS KAT6B BCDIN3D MTRES1 ECSIT
ARG2 MAPK7 RAB11A RIOK2 MIR2277 MAP1S CCDC112 PPP2R5E FAM32A TPM4 SCAMP1 TGFB3 SETD5 LAGE3P1 ELL SNAP23 FUT8 ACTR6 DDX1 GALK2 BRMS1L NMD3 SF3B5 MDH1B ARIH1
SERF2-C15ORF63 ANXA2R SNORA71E FAM86EP RUVBL1 MCEE MRPL21 SERF2 CNIH1 OXNAD1 CDC123 OLMALINC PHF8 TIMM17A RSRC1 ESCO1 FLJ41757 ERI2 SYAP1 IFT27 ADO DPH6 RAF1 DTWD1 POLB
TSEN2 VPS33B PDK3 IFT52 MEIG1 DYNLT2B EAPP EFCAB11 COP1 TSPAN14 TADA3 AZI2 JKAMP ZNF627 MPIG6B MTMR12 BRF2 BRK1 SLC9A7 TRAPPC13 CA5BP1 TBL1X PRDX6 ARL3 PAIP1
NUDT12 EPS15L1 NDUFB10 TMEM161A LOC100505991 CNFN FOXP3 CCSER2 UQCRC2 BMI1 RPUSD3 SLC30A5 KLHDC2 TMED7 IPMK ZNF564 FGD5-AS1 SKIC3 EMC3 LDAF1 LINC01530 DNASE1 DROSHA KRT10-AS1 DHTKD1
TRIP4 KTN1 CDK19 ATG3 ZNF791 TMEM106C SERP1 DTD2 CORO2A IFT140 ZNF136 SLC35A2 TMEM183BP ARHGEF26 ATP5F1C ERVK3-1 PRC1 SMARCA5 MMRN2 UBQLN2 ERGIC2 ADAT2 CROT SEC62 TGFBR1
DDX59 ISG20 ZNF799 CUEDC2 ERLEC1 KAZALD1 LAS1L SUV39H1 PRKX SLF1 ELMOD2 IQCH-AS1 ZNF490 MMAB PDZD2 ASAH2B PCCB PHKB CCDC149 CCDC121 SPATA17 DAPK2 TTC23L MT-TV ZNF622
CDKL3 ZNF41 PPT1 ADPRHL1 SCCPDH CCDC57 UXT-AS1 HSPA14 ACOX3 GPR160 THADA ELL3 SRBD1 SEC61B AKAP3 DHRS7 DNAAF2 PRDX4 LCMT1 MIA2 DUSP16 FAM227B LCTL STK38L CCDC175
CAMKMT GADD45GIP1 ARMC6 NADK2 KNOP1 SETMAR GDE1 NDUFS4 FAM174A IGHMBP2 CCDC125 SMIM14 CISD1 RPL36AL NMRAL1 LRPPRC FLJ21408 DORIP1 PSMA6 NDST2 ELK1 JADE3 NBAS LYRM1 TRMT1L
MAP2K5 KIAA0825 PRSS54 SSBP4 POLR2M WDR36 ARRDC2 ALG2 ZNF709 LINC01278 KIF9 RANGRF LTV1 NDRG3 TTLL1 EAF1 NABP2 BLM CFAP263 WDR41 SNHG9 XPA KDM5C RALGAPA1 OAZ2
FAM120A RAD51B TMEM187 FAM86JP RAB15 SHLD2 BLTP3B EEF2KMT LOC283038 PARN ZNF20 COG7 RDH11 PRKAG1 PARL AK8 APOO GUSBP1 GALNT6 ANXA9 LOC554206 BMAL1 MIR1282 PARP16 SEPSECS-DT
ZCRB1 FBXO5 KRT10 MSL3 CFAP36 ZNF440 NDUFA13 IMPACT TMEM267 RSL24D1 TXLNG USP27X ACY1 ASMTL-AS1 FLJ37035 SUB1 ADCK1 ATG12 SLC25A35 ACBD6 TARS1 MAD2L1 CDK7 VTI1B RFESD
AHCY DCTN2 LINC00999 MORN2 SLC38A6 HDGF FAM149B1 DHPS KLHDC9 USP3-AS1 KHDRBS3 OCIAD1 SPACA9 PPM1A JUNB NACC1 CLTRN TRAPPC6B TMEM260 MYO9A RYK RFC4 SPATA7 THAP1 RPS29
DEMA1 KLHL28 ULBP2 ZNF625-ZNF20 MRPL39 UBFD1 TOMM20L NEMF MAP3K13 PHYH TRIR CRAT MAPK3 FERMT2 STX18 ABCE1 MMAA PUDP AAGAB PPIP5K2 ZNF805 ACTL6A ABHD14A-ACY1 ZCWPW2 CMC1
TOMM70 EBP PPP2R5A C9orf152 AEN USP39 LINC01128 MGLL ZRSR2 ENTPD5 NUP37 COX7A2L MINDY3 FBXO30 PARG CRTC3 EEFSEC TMC7 GCNT1 CRADD LOC643770 DNAJC17 NDUFAB1 USP3 NDUFAF2
ZNF410 MAGOHB RMND5B RAD51 FAM156A BABAM2 ARPIN CRABP2 OFD1 LINC01023 DOP1B VPS52 ZNF443 STON1 HPS3 LOC100506639 KCNE2 DCTPP1 UQCC2 TRMO ALOXE3 PRODH FGD1 NDUFAF6 SMAD5-AS1
MAPDA ADCK2 HEMK2 UBE2I SPTSSA ZBTB35 RPS6KA3 TOP2B CHURC1 CLPX MCPH1 STON1-GTF2A1L NIF3L1 GDI2 LTO1 SETD9 VDAC3 TTC33 ZNF530 FAM241A ETFA PPP2R3C MAST3 DPM3 SCYL2
ZNF823 AAAS TBCCD1 UNC45A DSN1 DNAJC13 TBC1D5 SLC61A1 DENND2D TRIP13 TMEM254-AS1 COG5 LINC01011 SSBP1 MKRN2 COPB2 ZNF101 YWHAQ OTULIN MRPS35 TMTC3 UCHL3 CPLANE2 CEP20 KLHDC1
STN1 SRD5A1 C2orf15 FNTA CRTC1 TTC32 FARSA ANKRD16 PADI2 ZWINT LOC100653061 PSMG3-AS1 HOMER1 MRPL24 GATA3 TRPS1 IL17RE DPM1 RPGR TM2D2 MRFAP1 CHN2 NPHP1 ZNF213-AS1 ZBED5-AS1
HCG25 NAGK C11orf65 PEX11G NSUN6 OSGEPL1 MYG1 PIGB LOC100506922 KLF2 SHPRH CCDC152 TSPAN13 SLC12A5 HSD17B7 PEX11A MRPL42 SELENOP MIB1 CIAO2A COQ5 GSEC PFDN5 ZNF599 RAB28
EEF2K PWP1 LOC113230 CASK MCUB SORD ARID4A CDIPTOSP HERC1 TCEA2 PVT1 HACL2 EIF2A CRBN TPRKB MPHOSPH10 HMGA1P8 CREB3L4 STPG4 MRPL47 NEDD4 COQ6 LITATS1 MAPKAPK5 SLC35A1
SMIM20 NDUFA9 PGCKA1 CIB1 FXR1 HSF2BP GSPT1 MIS18BP1 ISOC1 SPATS2 CADPS2 GRAMD1C THAP10 GDPGP1 MAPRE1 KANSL2 HILPDA DYNLRB1 HPX GCH1 BOLA2 JMJD8 WDR35 TEX9 UBP1
STUB1 ATG7 GATAD2A LOC100507577 TSLIG3C CCDC174 LRIF1 NFYB PDXDC1 TEAD3 AHSA1 CHURC1-FNTB ZFR PDCD6 ZNF81 ARL1 RNF103 CAPN7 PIGU RNF13 ATP6V1D ITGB1BP1 AP3S1 TSLIG3B NDUFAF1
HMGN2P46 ABCC11 NRAV TATDN3 ANXA7 POLR3K LINC01588 STX6 APEX2 SCOC PRRT3 TFG TCAF2 CUL4A MAFG-AS1 NECTIN4 NUDT5 FKBP3 NDUFV3 HEBP2 RSPH1 POC5 SNW1 WEE2-AS1 GOLGA5
GABPB1 CLN3 ZNF774 CCNY CRLF1 SUCLG1 ECE2 ZNF264 ELOF1 TSEN15 LOC100506679 UQCC4 PPP4C BLOC1S1 STYX CNBD2 MIR4754 ZNF487 TRIM3 ALDH4A1 MYL6 ECT2 LMF1 ZNF674 WDR13
ANAPC4 ERCC4 LZIC TP53RK LAMB2P1 TENT4A ACOT9 CALHM2 HLCS MIP RWDD2A ODAD4 ASTN2 RHOB WDHD1 CHMP2A COPS2 C1orf21 DLGAP5 GOLM2 SH3YL1 BBX EPCAM MISO1 VPS8
ARF5 SIDT2 DBR1 LOC100288846 LETM2 ZNF688 DAP ZCCHC24 N4BP3 SNX17 SWT1 MSH3 GINS4 SLC25A46 ZMAT5 MXD3 MRPS22 ARRDC1 PAFAH1B3 TTC8 FASTKD3 KIF22 TATDN2 RABAC1 TRIB3
MAN2A1 RAB2A COMMD2 RACGAP1 FBXO33 SLC27A5 PHKA2-AS1 NOCT AP4E1 MOB4 XRCC4 C20orf96 PPFIBP2 TKFC NUBP2 TBC1D19 FAM217B MACIR CHAC2 SENP1 MIR4695 PIGC S100A16 MTMR6 IQCH
VIPAS39 SIAH1 PSME4 GSTZ1 PTGR2 BLOC1S1-RDH5 MIR1204 DEXI AIMP1 RPL18A TOGARAM1 GDPD3 SPG11 NIPSNAP1 PREPL NOP16 ATRAID CHEK2 C9orf43 IPO11 GLB1 XPC KASH5 RNF181 PPP1R3D
ZNF385A RHNO1 UPF1 ALG3 ZNF446 OSER1-DT STK16 SLC27A1 RN7SL2 MED10 LOC81691 NUP155 SIN3B CAPS LDB3 JUND GFM2 NIPSNAP3A SLC10A7 SUMF1 SKIC8 UBXN2B NIPBL STX17 IER2
ZNF44 VGLL4 LOC100507316 TMEM43 DRC9 PIGX KIF3B TMEM87A LOC100652768 CDC16 MPP7 CC2D1A PRR19 SLC44A4 ATG101 CEP63 COLGALT1 ZSWIM3 TRAPPC2B SPNS1 ZBTB25 MRPL22 MLST8 SKP2 ZXDB
ANP32B HID1 PTGES3 VIPR1 LINC02901 CFAP298 ATP6AP2 MTIF3 ARSD TIPIN NGLY1 HOOK3 ECD ZXDA BLCAP HK2 PRADC1 RUMY4 LOC100294033 NHERF2 POLG GMCL1 PDCL3P4 EPHB3 TMCC1
SPIN2A TMEM254 C17orf107 HYPK VAMP8 FBXL17 MRPS25 BCKDK CCDC91 CENPL TIPARP KIF23 ZNF134 PBX1 CASTOR1 PRELID3B AHCYL2 EIF4E3 FAM161B CCSAP COMMD7 ERP44 MIF4GD MATK HSD17B6
REPS1 IPO8 MFN1 GRTP1 YEATS4 RYBP BCAS4 EID1 PPIL6 GFER ZFP36L1 CLDN7 CCDC25 NEIL2 MYNN TXNDC16 FSIP1 SEPHS2 SYNE4 ZNF563 SMIM22 INPP5J NMRK1 DCAF6 FNTB
RNF7 GLTP MCRIP2 PPP1R7 MSRB2 GPBP1 RSL1D1 TRIB1 CCDC120 STXBP5-AS1 ARHGAP44 NRSN2-AS1 XXYLT1 DEPDC4 ZNF304 SRP14-DT TAB3 ASB13 ANKRD31 UBE2E1 MRPL9 ZNF354A MPZL3 WDR89 RAB27B
BEND3P3 UBA5 CACYBP LINC01560 LOC100506634 PRDM12 TMEM161B-DT TRNT1 CLASP2 NFS1 MCF2L2 CFAP45 ME1 BICDL1 UNC13A XPOT SCP2 PHKA2 TSR3 ZFP62 PRSS27 TIMM23 MAX EPM2A SARNP
DYNLL1 TRAP1 CTNNBL1 TFDP1 SLC12A2 ZNF232 RHOA SIX4 PTPN18 S100A13 OLFM2 ANXA1 TMED10 ALDH6A1 KRABD5 PRSS36 EIF2S2 ESCO2 HMCES C2orf81 FOXJ2 CCT2 ANAPC10 FLYWCH2 DMXL1
ATG14 TRIM14 OSER1 STARD10 SERTAD3 OPHN1 DYNLT1 TLE6 ARPP19 MTHFD1 CIAO3 MFAP3L TMEM38A TFAM RAB26 DENND11 URB1-DT SH3GLB2 LOC374443 ANO10 NTAN1 FUT8-AS1 RIBC1 PIK3CB MORN3
SSR3 TMX1 RLIG1 MRPS34 FDFT1 OAZ3 CWC27 GBP2 NAA30 WAC-AS1 CPNE1 ATP7B HYKK NENF ATP6AP1L ICE1 SLC33A1 RPP38 ZC3H6 RHOT1 CCT6B PJA1 PTPN4 C4orf33 BNIPL
GOLIM4 LEKR1 FTSJ1 PRRC1 PCMT1 GOLPH3 DYM FAM120AOS HDAC11 PET100 NDE1 PRMT9 PDSS1 ZP3 PTPA MIR4469 FBXL19-AS1 NUBP1 SMIM11 MAGEF1 SLC5A2 EGLN3 TBC1D9 ARHGEF9 PKD1L1
GALNT10 TMEM219 MRAS VMAC ALG1 GREB1L FUCA2 TSSK6 ABHD1 AGGF1 DGKA FANCM CPSF3 CHD1 MFSD1 SOS2 DGUOK FAHD2B DDHD1 XPO1 GNL3L WDR45 TAF1B ZFYVE19 LOC100132272
PRPF18 EPCIP-AS1 RWDD2B C5orf22 SSR2 PDCD7 FAM114A2 DNAL4 ING4 WWC3 COG6 DNAJA3 CERS2 MARCHF6 ZNF174 ZNF506 SLC24A1 DNAJA2 MAGED1 NKIRAS1 DNASE2 PTCD2 LOC100507501 SCOC-AS1 DNM1L
C17orf58 POC1B SMARCD2 HUWE1 NNT PAGR1 ARFGEF3 STT3B GRPEL1 GTF3C6 TDP1 SLC25A36 MED21 HSBP1 ARFIP1 DNAJC19 C17orf75 LDHA CELF5 C5orf34 FAIM DIS3L SLC50A1 KLRG1 RNF111
LOC100507462 C2orf76 SH3BGRL MAK ENTPD3-AS1 CENPH DNAI7 CHMP4B ODAD3 TMEM25 LOC654342 LDLRAD4 MANSC1 LINC00324 RAB22A YARS2 LOC283335 ZMIZ1 IQSEC1 MAP4K5 EIF3J FLVCR1-DT OXTR DNAJC27-AS1 MCFD2
LINC00933 ZNF561-AS1 LOC100130746 DLG2 TMEM184C IMMP2L AK9 CA9 ZNF461 LAMP1 RPS5 CDKN1B ZNF670-ZNF695 RMI2 FBXL2 DNAJC22 JAK3 CCDC162P IQCK TMEM256 KIN PRPS2 RAP1GAP C12orf60 POLN
PRKCI TSTD1 HACD3 ARL6 MIEN1 FBXW7 LOC100506870 TBX10 DPH3 LOC124685 LAMTOR2 PIBF1 ZNF329 NEK11 GRHL1 PBDC1 XBP1 ISCA2 RAB3A TNKS ZNF639 LPAR2 IRAK4 SNORA60 MOCS2
CMYA5 ZNF700 DNAI4 PEX11B PSMC4 ASB3 SYTL4 ANGEL2 NPM3 NR1D2 LOC654841 ATP6V1C2 GRHL3 LRRC57 CFAP206 FAM110A CACNA1I GCOM1 PYM1 PDIA6 ACSM3 VPS29 AOX2P WFDC3 PACRGL
RNF144B TMED9 TPCN2 CEP72 SPOPL ERBB3 NIPSNAP2 SECISBP2L PRSS8 LYRM9 MYBL2 EXOC4 LOC100506207 DCUN1D2 SEPTIN1 CSNK2A3 KRAS CDPF1 HEATR5A MPC2 FAM174B

Low expression (132):
CENPBD2P, HMGXB3, MGC16275, CCNB2, ERCC2, PWWP2A, SLU7, GNE, MZF1, FRS3, SNORD10, HSDL2, CMTR1, KCNJ14, SYMPK, SRSF8, GGA3, CDC5L, AARS2, ABCC10, SPIDR, STRN4, RNF31, GSTO1, SNORD58C,
RNASEH1, KANSL3, MED20, RPL18, CSNK1D, C6orf89, FKRP, MIR3654, WDR88, CIDEB, RAB2B, CCDC17, TJAP1, RPL7L1, PUM1, CHD8, CNPY3, RNF220, FLCN, NOP9, STK38, RBM22, FTL, GNRH1, GNPDA2,
C14orf119, TBC1D22B, TBCC, CARD8-AS1, RRP36, SNORD102, MAMSTR, NRAS, PIP4P1, CLPTM1, SNORD56, HLA-H, OPA3, TRAPPC12, GUSBP4, MAD2L1BP, FBXO7, CCNJ, SNORD14B, SNORD83A, UCP3, RBM12B-AS1, SNORD36C, BAG2, LOC100288778,
SAE1, SNORD45A, CLINT1, RCBTB2, HEXA, SLC7A7, ZNF638-IT1, SNORD15B, LOC100507346, ANKRD12, SPCS3, ASAP1, NAPB, LINC00987, RPS7, CPSF1, TMEM245, CALM3, GRWD1, GTPBP2, SNAP47, MALAT1, ZNF507, SNORD58A, JMJD4,
MRPL32, DDX42, ZNF252P-AS1, C19orf48P, GSDMD, ANKLE2, TNIP1, SNHG7, ERCC1, SNORD5, RCCD1, METTL17, SNORD24, NAALADL1, SNORA71B, OGFOD3, PDK2, ZC3H4, BAX, MRPL52, RPL38, SNORD2, LOC100506014, PCNX3, INPP5E,
SNORD83B, GRN, DQX1, SLC13A4, SNORD17, TFAP2E, POLR1G
